Organism: Saccharomyces cerevisiae S288C
Source: Saccharomyces Genome Database phenotype annotations

Genes whose perturbation gives this phenotype (1):
- ARN2 (siderophore transporter): null, classical genetics PMID:11158346

Phenotype: small molecule transport: decreased (N',N'',N'''-triacetylfusarinine C)
Parent terms: is a small molecule transport: decreased
